Gene set: RAG1 human tf ARCHS4 coexpression
Species: Homo sapiens
Database: Enrichr library ARCHS4 TFs Coexp
Set type: genes whose expression correlates most with the named gene across public RNA-seq samples
Resource: http://amp.pharm.mssm.edu/archs4

Genes (299):
CCR9, CCL25, CHD4, CTDSP2, TFDP2, CALN1, CD1E, FOXN1, PAX9, PCBP1, CD28, GAB1, ARID1A, E2F2, GSAP, SH3TC1, TCF7, SHCBP1, EIF3H, KDM3B, CD79B, LETM1, CMTM7, RPL3P11, RP11-3K16.1,
TTC7A, SEPTIN6, SPN, KCMF1, INTS1, NSD2, CNOT6L, FGF16, LUZP6, CBX3P5, RCSD1, TRBV6-6, CD8A, SSX3, SLC2A5, MAZ, PGAM1P7, GALNT7, VPREB1, SMC4, CGGBP1, DOCK2, CD8B, RUBCNL, ARRDC5,
UBL4A, CD3E, POFUT1, CCND3, MRGPRX3, LBR, TOP2B, LCN6, CYFIP2, BACH2, MSI2, JAK1, MRPL37P1, THEMIS, PRMT6, KLF13, ACSS1, ARHGEF18, ARPP21, LNPEP, FBXW4P1, TRRAP, CTD-2012J19.2, CARMIL2, CHD3,
EDEM1, MYB, HPS4, RASA2, RB1, CD1A, HDAC4, RP11-397E7.4, ATP11B, SRSF1, WDR1, PIK3AP1, C8orf74, AC109829.2, RP11-318K12.3, TRBC2, ELK4, SNX29, PTP4A2, CD38, RP11-339B21.8, SLC7A6, UBTF, RP1-130L23.1, MED13L,
LCK, FAM120A, DMRT2, LMNB1, RPL5P25, PAG1, LEF1, FAM163A, PRAMEF14, ZAP70, TRAV9-2, DTNBP1, UIMC1, MPV17L2, ATP2A3, CDK6, SSTR3, RCBTB1, PBRM1, PTAR1, CBL, SMPD3, ELK3, TIA1, H2BC1,
RAG2, GRAP2, CH17-39B16.1, RP6-218J18.2, PLEKHG1, KLKP1, BCL11B, RPS7P12, CLEC1A, NUP188, SCFD2, ZNF671, CDK13, NOTCH1, P2RX5, SCARA5, CYP2U1, TRBC1, MTIF2, SLC25A36, IGLC7, LRRFIP1, CMTM8, SLC46A2, CHST2,
B4GALT4, TMPO, PIWIL4, NPM1P25, AC145212.2, SLFN13, CD4, SEPTIN1, MRPL53P1, PAX1, ELOVL4, FAM43B, CDY4P, KRT18P40, RANBP9, HNRNPA3, UBR1, ADORA2A, CLEC20A, SATB1, UHRF1, WDR33, CD1C, CCL19, DDX17,
PRKG2, PNPLA7, LRIG1, CBFB, ZBED4, RFTN1, TCF3, RHPN1, TRAV1-1, PRPF8, APBB1IP, IKZF2, MTPN, CALML3, OR8S1, AC066615.1, DNTT, NUP210, ETS1, TBATA, LAPTM5, TIFA, DCP1B, AC110299.5, AEBP1,
NAXD, EPHB6, ZRANB2, NCAPD2, ZNF189, FDPSP7, ZNF45, FBXW7, RNF7P1, LY75, NANOGNB, CHST11, USP3, SEPTIN9, CREBZF, ITGA4, CD1B, CTD-2521M24.13, NFATC3, ZPBP2, IGHV5-78, ADA, SMG1P5, FDPSP8, TLE1P1,
PPP4R3B, TMEM268, TMEM167B, KREMEN2, PRAMEF20, PLCG1, CD81, LDLRAD4, ADAMTS17, TRIM49, KDM4C, PRAMEF8, VPREB3, AL137860.1, SSX6P, MCTP2, PRKCE, PITPNM2, B4GALT6, TP53INP1, RP3-468K18.7, HMGB1, ARHGEF7, CPSF7, PRRC2A,
PHETA2, MIOS, GBP4, PVRIG, ERG, VPS13A, IFI16, CBFA2T3, HCFC1, PTCRA, CAMK4, TPT1, TOPBP1, ARAP2, INCENP, PPP1R14BP3, RORC, IKZF1, RIC1, XCR1, UBE2J1, ZNF418, SH2D1A, RP11-452G18.2, RASGRP1,
LAIR1, MKI67, FAM53B, DACT1, HTR3C, CLK2, NEIL1, MZB1, NCBP3, RP11-129B9.2, TEKT4P2, POLE, SETP21, GS1-184P14.2, PKD1P5, JRKL, HDAC7, SMYD2, DCK, H1-10, AAMP, PPIL2, ADGRF5P1, CD74
